Organism: Mus musculus
Source: Enrichr library MGI Mammalian Phenotype Level 4 2024
Set type: genes associated with a phenotype
Resource: http://www.informatics.jax.org/

Genes (199):
Rraga Selenop Lox Mgmt Ltb Kcnj8 Myzap Pten Kcnj11 Cav1 Ppara Dusp1 ADH1A Scn1a Fas Ace2 Ryr1 Lcn2 Edil3 Lepr Nfkb2 Csnk1g2 Hspb8 F9 Clec7a
Ly75 Scn5a Fah Tnfaip3 Hspa1b Ncf1 Il10 F8 Rb1 Gdf15 Vsig4 Strip2 Mir139 Nos2 Nrp2 Cnr1 Ppargc1a Smarcal1 Prkn Kcnip1 Foxp3 Cpb2 Adam28 Fkbpl Irf8
Adora2b Acadvl Tor1a Abca2 Cerk Tnfrsf1a Timp4 Slpi Klf15 Esr2 Arx Tnfsf10 Pzp2 Dsg2 Sln Enpp1 Aldob Tnf Vtcn1 Slc10a1 Mylk3 Adh7 Metrnl Kl Trim8
C3 Cth Gzmb Map2k3 Apod Fabp3 Lta Map3k1 Angptl4 Lgals3 Edn2 Asgr1 Pon3 Hmox2 Prf1 Tgm2 Tirap Adipoq Mpo Ifngr1 Enpp3 Cnnm4 Pex7 G6pc3 Galt
Clcn3 Nr1h3 Itgb1bp2 F13a1 Spp1 Atp2a2 Postn Thbd Trpm7 Aqp3 Eif2ak4 Tlr2 Cd36 Sod3 Agtr2 Cdkn1a Adgrv1 Vim Eif2ak2 C4a Abcc10 Timp3 Timp1 Ywhaq Atg3
Aldh2 Cpa3 C3ar1 Foxe3 Amacr Lasp1 Cd19 Nr1h4 Abcc4 Stat3 Rgn Mlxipl Ifih1 Cx3cr1 Mir145a Aifm1 Gucy1a1 Stk38 Ryr2 Adam17 Gstz1 Bdkrb2 Proz Cd44 Parp1
Dhx58 Raf1 Hspa4l Cfp Lama4 Penk Asgr2 Cacna1a Cr2 Nfe2 Plin5 Pdcd1lg2 Kit Wif1 Hcst Fads2 C5ar1 Bcl3 Tnxb Kcnk2 Serpina10 Stip1 Rac2 Serpine1 Mertk
Sgcd Cd3e Slc19a2 Nr1h2 Txnip Slc22a4 Dusp11 Notch3 Trafd1 Cd226 Vcl Pros1 Rhcg Gpx3 Plg Fndc5 Otc Mboat4 Pik3cg Marco C1qtnf4 REG1A Il6 Ctnna3

Set: Increased Susceptibility To Induced Morbidity/Mortality MP:0009763
